# Genes with Mutations Associated with Asthma

Organism: Homo sapiens
Source: Enrichr library Elsevier Pathway Collection
Set type: genes taking part in a curated pathway
Resource: http://www.transgene.ru/disease-pathways/

Genes (20):
- ADAM33 (ADAM metallopeptidase domain 33)
- ADRB2 (adrenoceptor beta 2)
- CD14 (CD14 molecule)
- CYFIP2 (cytoplasmic FMR1 interacting protein 2)
- DENND1B (DENN domain containing 1B)
- DPP10 (dipeptidyl peptidase like 10)
- FCER2 (Fc epsilon receptor II)
- HLA-DQB1 (major histocompatibility complex, class II, DQ beta 1)
- HLA-DRB1 (major histocompatibility complex, class II, DR beta 1)
- HLA-G (major histocompatibility complex, class I, G)
- IL13 (interleukin 13)
- IL4 (interleukin 4)
- IL4R (interleukin 4 receptor)
- IRAK3 (interleukin 1 receptor associated kinase 3)
- MS4A2 (membrane spanning 4-domains A2)
- NPSR1 (neuropeptide S receptor 1)
- ORMDL3 (ORMDL sphingolipid biosynthesis regulator 3)
- PHF11 (PHD finger protein 11)
- SIGLEC8 (sialic acid binding Ig like lectin 8)
- TNF (tumor necrosis factor)
